NONMMUG023423
Mus musculus, miEAA, NPInter mature

microRNAs (2):
mmu-miR-7a-5p mmu-miR-7b-5p
